Organism: Schizosaccharomyces pombe
Source: PomBase single-locus phenotype annotations

Genes whose perturbation gives this phenotype (1):
- mis4 (adherin Mis4): mis4-242 (amino_acid_mutation, Not assayed or wild type, microscopy) PMID:9808627

Phenotype: mitotic sister chromatid separation during interphase
A cellular process phenotype in which mitotic sister chromatid separation begins during interphase of the cell cycle.
Identifier: FYPO:0005345
Synonyms: advanced mitotic sister chromatid separation during interphase; chromosome separation during interphase during vegetative growth; mitotic chromosome separation during interphase; premature mitotic sister chromatid separation during interphase; sister chromatid separation during mitotic interphase
Parent terms: is a premature mitotic sister chromatid separation; is a mitotic sister chromatid separation in absence of mitotic spindle
